GO term: amyloid-beta clearance by cellular catabolic process
Species: Rattus norvegicus
Database: Gene Ontology annotations
Description: The process in which amyloid-beta is removed from extracellular brain regions by cell surface receptor-mediated endocytosis, followed by intracellular degradation.
Identifier: GO:0150094
Parent terms: is a catabolic process; is a amyloid-beta metabolic process; is a amyloid-beta clearance
Aspect: biological process
Evidence codes: IBA biological aspect of ancestor; IEA electronic annotation; IMP mutant phenotype; ISO sequence orthology; ISS sequence or structural similarity

Genes annotated directly (10):
- Lrp4 (LDL receptor related protein 4): involved in, IEA; ISO
- Mme (membrane metallo-endopeptidase): involved in, IMP (occurs in microglial cell) PMID:18941241; IEA; ISO
- Lrp1 (LDL receptor related protein 1): involved in, IBA; ISO
- Abca7 (ATP binding cassette subfamily A member 7): involved in, ISS; ISO
- Cd36l1 (CD36 molecule like 1): involved in, IMP PMID:18941241; IBA; ISO
- Ide (insulin degrading enzyme): involved in, IMP (occurs in microglial cell) PMID:18941241; IEA; ISO
- Cd36 (CD36 molecule): involved in, IMP PMID:18941241; IBA; ISO
- Ldlr (low density lipoprotein receptor): involved in, ISO
- Trem2 (triggering receptor expressed on myeloid cells 2): involved in, IEA; ISO
- LOC134486712 (platelet glycoprotein 4-like): involved in, IMP PMID:18941241; IBA; ISO
